Organism: Homo sapiens
Source: miEAA, miRPathDB GO Biological process mature

microRNAs (5):
- hsa-miR-492
- hsa-miR-193b-3p
- hsa-miR-192-5p
- hsa-miR-215-5p
- hsa-miR-22-3p

microRNA set: protein localization to chromosome centromeric region
